# combined oxidative phosphorylation deficiency 42

Organism: Homo sapiens
Source: GenCC gene-disease validity submissions

Genes (1):
- GATC (glutamyl-tRNA amidotransferase subunit C): limited (unknown, Labcorp Genetics (formerly Invitae)) PMID:30283131

Identifier: MONDO:0030008
